Organism: Mus musculus
Source: Mouse Genome Informatics, Mammalian Phenotype annotations of single-gene genotypes

Genes whose perturbation gives this phenotype (2):
- Myo6 (myosin VI): Myo6<ksv>/Myo6<ksv> PMID:28832620
- Pou4f3 (POU domain, class 4, transcription factor 3): Pou4f3<tm1Rsd>/Pou4f3<tm1Rsd> PMID:23150788

Phenotype: abnormal cuticular plate morphology
any structural anomaly of the firm laminar network of actin filaments in the organ of Corti to which the apical ends of the cochlear hair cells attach and through which their stereocilia project
Identifier: MP:0010015
Parent terms: is a abnormal organ of Corti morphology
